GO term: regulation of centrosome cycle
Species: Homo sapiens
Database: Gene Ontology annotations
Description: Any process that modulates the frequency, rate or extent of the centrosome cycle, the processes of centrosome duplication and separation.
Identifier: GO:0046605
Parent terms: is a regulation of cell cycle process; is a regulation of microtubule-based process; is a regulation of cellular component organization
Regulates: regulates centrosome cycle
Child terms with annotated genes: regulation of centrosome duplication (51); negative regulation of centrosome cycle (11)
Aspect: biological process
Evidence codes: IBA biological aspect of ancestor; IDA direct assay; IEA electronic annotation; IMP mutant phenotype; NAS non-traceable author statement; TAS traceable author statement

Genes annotated directly (9):
- AURKA (aurora kinase A): involved in, TAS PMID:19774610
- WDR62 (WD repeat domain 62): involved in, IBA; IEA
- CCNL2 (cyclin L2): involved in, NAS PMID:24436071
- SAXO6 (stabilizer of axonemal microtubules 6): involved in, IBA
- CCNL1 (cyclin L1): involved in, NAS PMID:24436071
- MARK4 (microtubule affinity regulating kinase 4): involved in, IMP PMID:25123532
- CDK11B (cyclin dependent kinase 11B): involved in, NAS PMID:24436071
- CDK11A (cyclin dependent kinase 11A): involved in, NAS PMID:24436071
- ATF5 (activating transcription factor 5): involved in, IDA PMID:26213385

Complexes and other annotated entities (4):
- Cyclin L1-CDK11A(p58) complex: involved in, NAS PMID:24436071
- Cyclin L2-CDK11A(p58) complex: involved in, NAS PMID:24436071
- Cyclin L1-CDK11B(p58) complex: involved in, NAS PMID:24436071
- Cyclin L2-CDK11B(p58) complex: involved in, NAS PMID:24436071

Further genes annotated to more specific terms (50):
ALMS1, TMEM67, ROCK2, CHMP1B, SIRT1, PKHD1, NUP62, CEP295, CHORDC1, CENATAC, CPAP, FBXW5, CEP76, CUL1, VPS4B, CCNF, C10orf90, CHMP3, CHMP2B, POC1B, SKP1, KAT2A, PDCD6IP, CEP120, STIL,
RAB6C, SPICE1, KAT2B, PPP1R35, CEP131, PLK4, NAT10, GEN1, PLK2, RBM14, CCDC15, SASS6, CHMP1A, CDK5RAP2, XRCC3, TRIM37, BRCA1, CHMP4B, CEP295NL, CHMP4C, FBXL13, NPM1, CHMP2A, RBX1, CHMP5
